SLC25A3
Homo sapiens, miEAA, NPInter precursor

microRNAs (6):
hsa-mir-1260b, hsa-mir-148a, hsa-mir-210, hsa-mir-32, hsa-mir-421, hsa-mir-98
